# BL7844 (ARHGEF16)

Organism: Homo sapiens
Source: Harmonizome dataset NURSA Protein Complexes
Set type: protein complex
Association: protein-protein complex associations by identification of protein in complex recovered using IP-MS
Measurement: protein complex by immuno-precipitation followed by mass spectrometry

Genes (105):
ABCC5, ACTA1, ACTC1, ACTG1, ANXA2, ARHGEF16, B3GLCT, C8A, CAD, CCDC88A, CDH2, CDSN, CIZ1, CKAP5, CNOT1, CSTF2T, DARS1, DCD, DDX3X, DLAT, DSG1, EEF1A1, EEF1A2, EEF1D, EEF1G,
EIF2S1, EIF2S3, EIF6, EMG1, EPM2A, EPRS1, FBXO30, G3BP1, GCM1, HNRNPU, HSP90AA1, HSP90AB1, HSPA1B, HSPA1L, HSPA4, HSPA5, HSPA6, HSPA8, HSPB1, IQGAP1, KIF5B, KIF5C, KLC2, LARS1, LMNA,
MAP4, MARS1, MDC1, NAPEPLD, PARP1, PATL1, PCBP1, PDCD10, POLR1C, PPIP5K1, PRDX1, PRPF19, RAB38, RANGAP1, RPL10A, RPL14, RPL8, RPLP0, RPS4X, RPS4Y1, RPS8, SAR1B, SEPTIN2, SEPTIN7, SEPTIN9,
SFN, SPACA7, SPTBN1, SYNCRIP, TCOF1, TJP1, TNRC6B, TOP2A, TOP2B, TRIM21, TRIM39, TRIP13, TUBA1B, TUBA3E, TUBB, TUBB2A, TUBB4B, TUBB6, UGT1A3, VIM, WDR81, WDR91, WNK1, WNK4, YWHAB,
YWHAE, YWHAG, YWHAQ, YWHAZ, ZSWIM5
